Set: plastid membrane
Species: Homo sapiens
Database: Harmonizome dataset COMPARTMENTS Text-mining Protein Localization Evidence Scores
Description: Either of the lipid bilayers that surround a plastid and form the plastid envelope. (Gene Ontology, GO_0042170)
Set type: cellular component
Association: protein-cellular component associations from automated text-mining of biomedical literature
Measurement: association by text-mining

Genes (119):
- SAMM50 (SAMM50 sorting and assembly machinery component)
- DECR1 (2,4-dienoyl-CoA reductase 1)
- MGAM (maltase-glucoamylase)
- PPOX (protoporphyrinogen oxidase)
- GZMK (granzyme K)
- STK16 (serine/threonine kinase 16)
- TIMM22 (translocase of inner mitochondrial membrane 22)
- EFS (embryonal Fyn-associated substrate)
- CYP26A1 (cytochrome P450 family 26 subfamily A member 1)
- SLC25A1 (solute carrier family 25 member 1)
- KCNB1 (potassium voltage-gated channel subfamily B member 1)
- CTPS1 (CTP synthase 1)
- UGP2 (UDP-glucose pyrophosphorylase 2)
- FH (fumarate hydratase)
- SLC30A2 (solute carrier family 30 member 2)
- MPG (N-methylpurine DNA glycosylase)
- HSPB8 (heat shock protein family B (small) member 8)
- DNAH8 (dynein axonemal heavy chain 8)
- GOT1L1 (glutamic-oxaloacetic transaminase 1 like 1)
- AP1AR (adaptor related protein complex 1 associated regulatory protein)
- PPBPP1 (pro-platelet basic protein pseudogene 1)
- FDXR (ferredoxin reductase)
- HSPA4 (heat shock protein family A (Hsp70) member 4)
- HSP90AA1 (heat shock protein 90 alpha family class A member 1)
- MDH2 (malate dehydrogenase 2)
- NFU1 (NFU1 iron-sulfur cluster scaffold)
- MDH1 (malate dehydrogenase 1)
- YME1L1 (YME1 like 1 ATPase)
- NOC2L (NOC2 like nucleolar associated transcriptional repressor)
- SAMHD1 (SAM and HD domain containing deoxynucleoside triphosphate triphosphohydrolase 1)
- DFFA (DNA fragmentation factor subunit alpha)
- FBP1 (fructose-bisphosphatase 1)
- LPO (lactoperoxidase)
- GGPS1 (geranylgeranyl diphosphate synthase 1)
- RHBDL1 (rhomboid like 1)
- EGLN2 (egl-9 family hypoxia inducible factor 2)
- PCK2 (phosphoenolpyruvate carboxykinase 2, mitochondrial)
- PCK1 (phosphoenolpyruvate carboxykinase 1)
- ARL2 (ARF like GTPase 2)
- PLA2G1B (phospholipase A2 group IB)
- ZNF346 (zinc finger protein 346)
- LDHAL6B (lactate dehydrogenase A like 6B)
- TXN (thioredoxin)
- RNASEH2A (ribonuclease H2 subunit A)
- TXNDC9 (thioredoxin domain containing 9)
- LATS1 (large tumor suppressor kinase 1)
- CAND2 (cullin associated and neddylation dissociated 2 (putative))
- ENO3 (enolase 3)
- TIMM17A (translocase of inner mitochondrial membrane 17A)
- SNRNP40 (small nuclear ribonucleoprotein U5 subunit 40)
- CPN1 (carboxypeptidase N subunit 1)
- ALDOC (aldolase, fructose-bisphosphate C)
- GET3 (guided entry of tail-anchored proteins factor 3, ATPase)
- CLPS (colipase)
- ALDOB (aldolase, fructose-bisphosphate B)
- EN1 (engrailed homeobox 1)
- ABHD14A (abhydrolase domain containing 14A)
- RICTOR (RPTOR independent companion of MTOR complex 2)
- NDUFAB1 (NADH:ubiquinone oxidoreductase subunit AB1)
- ALB (albumin)
- A4GALT (alpha 1,4-galactosyltransferase (P1PK blood group))
- MIXL1 (Mix paired-like homeobox)
- SRRM2 (serine/arginine repetitive matrix 2)
- CHRM2 (cholinergic receptor muscarinic 2)
- ABO (ABO, alpha 1-3-N-acetylgalactosaminyltransferase and alpha 1-3-galactosyltransferase)
- DGAT1 (diacylglycerol O-acyltransferase 1)
- ALDOA (aldolase, fructose-bisphosphate A)
- LDHAL6A (lactate dehydrogenase A like 6A)
- TOB1 (transducer of ERBB2, 1)
- NMT1 (N-myristoyltransferase 1)
- CD2 (CD2 molecule)
- TNNT2 (troponin T2, cardiac type)
- LDHC (lactate dehydrogenase C)
- SHMT2 (serine hydroxymethyltransferase 2)
- HAO1 (hydroxyacid oxidase 1)
- HAO2 (hydroxyacid oxidase 2)
- DERL1 (derlin 1)
- CA8 (carbonic anhydrase 8 (inactive))
- PTGDR (prostaglandin D2 receptor)
- PNLIP (pancreatic lipase)
- GZMM (granzyme M)
- CHCHD4 (coiled-coil-helix-coiled-coil-helix domain containing 4)
- CA7 (carbonic anhydrase 7)
- GAPDH (glyceraldehyde-3-phosphate dehydrogenase)
- CRYGD (crystallin gamma D)
- RIPK4 (receptor interacting serine/threonine kinase 4)
- ABCA1 (ATP binding cassette subfamily A member 1)
- MPIG6B (megakaryocyte and platelet inhibitory receptor G6b)
- TNNI3 (troponin I3, cardiac type)
- PYGB (glycogen phosphorylase B)
- PYGL (glycogen phosphorylase L)
- PYGM (glycogen phosphorylase, muscle associated)
- GFER (growth factor, augmenter of liver regeneration)
- TIMM23 (translocase of inner mitochondrial membrane 23)
- COX4I1 (cytochrome c oxidase subunit 4I1)
- TNFSF13B (TNF superfamily member 13b)
- KCNMA1 (potassium calcium-activated channel subfamily M alpha 1)
- TYRO3 (TYRO3 protein tyrosine kinase)
- PFN4 (profilin family member 4)
- PFN2 (profilin 2)
- ERVW-1 (endogenous retrovirus group W member 1, envelope)
- ATP5PO (ATP synthase peripheral stalk subunit OSCP)
- PFN1 (profilin 1)
- CRYZ (crystallin zeta)
- P4HB (prolyl 4-hydroxylase subunit beta)
- DHFR (dihydrofolate reductase)
- CALM3 (calmodulin 3)
- CALM2 (calmodulin 2)
- CALM1 (calmodulin 1)
- TPI1 (triosephosphate isomerase 1)
- GPI (glucose-6-phosphate isomerase)
- HK1 (hexokinase 1)
- GSR (glutathione-disulfide reductase)
- TSPO (translocator protein)
- LDHB (lactate dehydrogenase B)
- SELENOS (selenoprotein S)
- TRIM37 (tripartite motif containing 37)
- SHMT1 (serine hydroxymethyltransferase 1)
- FECH (ferrochelatase)
